Curated Gene Ontology annotations of one organism
Evidence codes: EXP inferred from experiment

thiamine pyridinylase activity (molecular function, GO:0050332)
- P45741 (Thiaminase-1): enables, EXP PMID:8631946

Organism: Paenibacillus thiaminolyticus
